Gene list: PMC3610249-1471-2164-14-184-S4.xls-Common targets-AAK1 AAK1
Species: Homo sapiens
Database: Enrichr library Rummagene kinases
Study: PMC3610249
Set type: gene sets mined from supplementary tables of open-access papers
Resource: https://rummagene.com/

Genes (83):
- ABCC1 (ATP binding cassette subfamily C member 1 (ABCC1 blood group))
- AHRR (aryl hydrocarbon receptor repressor)
- AKAP13 (A-kinase anchoring protein 13)
- AKAP5 (A-kinase anchoring protein 5)
- ASB1 (ankyrin repeat and SOCS box containing 1)
- ATCAY (ATCAY kinesin light chain interacting caytaxin)
- ATP11A (ATPase phospholipid transporting 11A)
- BTBD9 (BTB domain containing 9)
- CASKIN1 (CASK interacting protein 1)
- CASZ1 (castor zinc finger 1)
- CDKN2A (cyclin dependent kinase inhibitor 2A)
- CDKN2B (cyclin dependent kinase inhibitor 2B)
- CDR2L (cerebellar degeneration related protein 2 like)
- CLN8 (CLN8 transmembrane ER and ERGIC protein)
- CNR1 (cannabinoid receptor 1)
- CXCL9 (C-X-C motif chemokine ligand 9)
- CYLD (CYLD lysine 63 deubiquitinase)
- DCAF10 (DDB1 and CUL4 associated factor 10)
- DSTYK (dual serine/threonine and tyrosine protein kinase)
- EGR3 (early growth response 3)
- FBXL16 (F-box and leucine rich repeat protein 16)
- FBXW2 (F-box and WD repeat domain containing 2)
- FZD5 (frizzled class receptor 5)
- GABBR2 (gamma-aminobutyric acid type B receptor subunit 2)
- HDAC4 (histone deacetylase 4)
- HIC2 (HIC ZBTB transcriptional repressor 2)
- HIF1AN (hypoxia inducible factor 1 subunit alpha inhibitor)
- HSPA12A (heat shock protein family A (Hsp70) member 12A)
- ICA1L (islet cell autoantigen 1 like)
- IYD (iodotyrosine deiodinase)
- KBTBD11 (kelch repeat and BTB domain containing 11)
- KCTD15 (potassium channel tetramerization domain containing 15)
- KIF16B (kinesin family member 16B)
- LDB3 (LIM domain binding 3)
- LIMCH1 (LIM and calponin homology domains 1)
- LONRF2 (LON peptidase N-terminal domain and ring finger 2)
- LRRC8A (leucine rich repeat containing 8 VRAC subunit A)
- MAFG (MAF bZIP transcription factor G)
- METTL8 (methyltransferase 8, tRNA N3-cytidine)
- MGAT3 (beta-1,4-mannosyl-glycoprotein 4-beta-N-acetylglucosaminyltransferase)
- MKNK2 (MAPK interacting serine/threonine kinase 2)
- MMP19 (matrix metallopeptidase 19)
- MUL1 (mitochondrial E3 ubiquitin protein ligase 1)
- NDST1 (N-deacetylase and N-sulfotransferase 1)
- NECTIN1 (nectin cell adhesion molecule 1)
- NSD2 (nuclear receptor binding SET domain protein 2)
- PCDHGA11 (protocadherin gamma subfamily A, 11)
- PI4K2A (phosphatidylinositol 4-kinase type 2 alpha)
- PPARA (peroxisome proliferator activated receptor alpha)
- PPM1F (protein phosphatase, Mg2+/Mn2+ dependent 1F)
- PPTC7 (protein phosphatase targeting COQ7)
- PTGER3 (prostaglandin E receptor 3)
- RAB11FIP5 (RAB11 family interacting protein 5)
- RAB7A (RAB7A, member RAS oncogene family)
- RAPGEF1 (Rap guanine nucleotide exchange factor 1)
- RASA3 (RAS p21 protein activator 3)
- RBFOX2 (RNA binding fox-1 homolog 2)
- RBM33 (RNA binding motif protein 33)
- RPS6KA3 (ribosomal protein S6 kinase A3)
- RUNX1 (RUNX family transcription factor 1)
- S100A7 (S100 calcium binding protein A7)
- S100A7A (S100 calcium binding protein A7A)
- S100A7P3 (S100 calcium binding protein A7 pseudogene 3)
- S1PR3 (sphingosine-1-phosphate receptor 3)
- SLC36A1 (solute carrier family 36 member 1)
- SLC4A4 (solute carrier family 4 member 4)
- SPTB (spectrin beta, erythrocytic)
- SPTLC2 (serine palmitoyltransferase long chain base subunit 2)
- ST3GAL2 (ST3 beta-galactoside alpha-2,3-sialyltransferase 2)
- SYT11 (synaptotagmin 11)
- TAF5L (TATA-box binding protein associated factor 5 like)
- TAFA5 (TAFA chemokine like family member 5)
- TAP2 (transporter 2, ATP binding cassette subfamily B member)
- TNFAIP1 (TNF alpha induced protein 1)
- TRIM62 (tripartite motif containing 62)
- TULP4 (TUB like protein 4)
- UNC119B (unc-119 lipid binding chaperone B)
- VEGFA (vascular endothelial growth factor A)
- XKR4 (XK related 4)
- YPEL1 (yippee like 1)
- ZNF280B (zinc finger protein 280B)
- ZNF557 (zinc finger protein 557)
- ZNF558 (zinc finger protein 558)
